Compound: AZOXYMETHANE
Species: Homo sapiens
Database: DSigDB
Evidence: text mining of abstracts

Genes named with it (36):
- ABCA1 (ATP binding cassette subfamily A member 1): PMID 21761118, 20718052, 22828150, 19931259, 23186731, 23639480
- ASPA (aspartoacylase): PMID 24377616, 20972911, 20869858, 22231745, 24617038, 20564343
- AURKB (aurora kinase B): PMID 21953728, 22351042, 19931517, 21480332, 20564343, 24716225
- BCL2 (BCL2 apoptosis regulator): PMID 22709992, 23354397, 22187166, 23230391, 20043115, 21255184
- CASP3 (caspase 3): PMID 24175771, 21953728, 20143104, 22231745, 23516074, 24368567
- CBL (Cbl proto-oncogene): PMID 22231745, 23369238, 24828543, 21940900, 24008356, 23843037
- COL2A1 (collagen type II alpha 1 chain): PMID 23049818, 24681603, 23098515, 21311099, 21493000, 20030572
- EGFR (epidermal growth factor receptor): PMID 22761823, 22231407, 23141895, 20718052, 22815940, 20637112
- HEBP1 (heme binding protein 1): PMID 22859375, 24024667, 19959557, 21355597, 23326291, 22180572
- HMOX1 (heme oxygenase 1): PMID 22859375, 21367960, 24064222, 21355597, 21355597
- IGFBP1 (insulin like growth factor binding protein 1): PMID 19931517, 22223845, 24732966, 20823143, 21544082
- IL10 (interleukin 10): PMID 24100376, 25015995, 22159228, 23625042, 24716225
- IL27 (interleukin 27): PMID 21987656, 22354874, 21948944, 24651526, 22488198, 23912334
- IL6 (interleukin 6): PMID 23560112, 21958119, 23064365, 22333948, 25029638, 20458144
- INS (insulin): PMID 22319230, 22496968, 21958119, 19931517, 19914226, 20143392
- ISYNA1 (inositol-3-phosphate synthase 1): PMID 24991108, 23471883, 25029638, 20718052, 24142591, 20459814
- JUP (junction plakoglobin): PMID 19956864, 23419360, 24403225, 23142137, 21765608, 24894865
- LEP (leptin): PMID 20886595, 19931517, 19914226, 23813464, 20143392, 22172229
- MMP7 (matrix metallopeptidase 7): PMID 21255184, 20428773, 20459814, 23545937, 22735354, 24911876
- MMP9 (matrix metallopeptidase 9): PMID 20068187, 20068187, 23672352, 20428773, 21723221, 21480332
- MYC (MYC proto-oncogene, bHLH transcription factor): PMID 23555575, 22716201, 21653642, 23639480, 20061362, 23376423
- NFKB2 (nuclear factor kappa B subunit 2): PMID 23430954, 21039842, 23377175, 20310012, 20383690, 25054106
- NSG1 (neuronal vesicle trafficking associated 1): PMID 23230391, 25029638, 24617038, 23729655, 23907590, 24080207
- OPTN (optineurin): PMID 20084281, 23041326, 21436313, 21436313, 24716225
- PALS2 (protein associated with LIN7 2, MAGUK p55 family member): PMID 19956864, 22471457, 22716294, 23230391, 20084281, 24126910
- PCNA (proliferating cell nuclear antigen): PMID 20013030, 22471457, 20972911, 22187166, 20051375, 25011266
- PNPLA3 (patatin like domain 3, 1-acylglycerol-3-phosphate O-acyltransferase): PMID 21334339, 21958119, 21958077, 22172229, 20398056
- PPARG (peroxisome proliferator activated receptor gamma): PMID 20089779, 20681671, 23625042, 24366884, 20442318
- SLC7A1 (solute carrier family 7 member 1): PMID 21370285, 21605497, 22552367, 24618844, 25054106, 21341543
- STAT3 (signal transducer and activator of transcription 3): PMID 20718052, 21987656, 21994466, 20886344, 20886344, 21741923
- TAOK1 (TAO kinase 1): PMID 23291777, 24828543, 24766737, 22751125, 22669972, 20061362
- TLR4 (toll like receptor 4): PMID 22496968, 21674704, 20214986, 23691015, 23691015, 20637112
- TNF (tumor necrosis factor): PMID 19931338, 19931338, 20089779, 22146625, 22146625, 22187166
- TP53 (tumor protein p53): PMID 23343511, 20972911, 23230391, 25029638, 24617038, 23907590
- TSC1 (TSC complex subunit 1): PMID 21998011, 23216109, 22828150, 24024667, 21723221, 21765608
- VEGFA (vascular endothelial growth factor A): PMID 21745297, 21042865, 20718052, 24403225, 20823143
